Organism: Homo sapiens
Source: MSigDB 2026.2.Hs, Human Phenotype Ontology

Members (27):
CNBP, AP5Z1, PAK1, GM2A, ABCC9, ACTA2, PSAP, GNB2, NOTCH3, TRPM3, SPG21, CNKSR2, IBA57, DDHD2, ARSA, MMACHC, STRADA, KICS2, SELENOI, ABHD16A, RAB3GAP2, ACTL6B, TMEM222, PRORP, PTPMT1,
NEUROD2, RPL10

Gene list: HP_PERIVENTRICULAR_WHITE_MATTER_HYPERINTENSITIES
Periventricular white matter hyperintensities. Areas of brighter than expected signal on magnetic resonance imaging emanating from the cerebral white matter that surrounds the cerebral ventricles. [PMID:15576652]
Exact source: HP:0030891
